# positive regulation of receptor internalization

Organism: Caenorhabditis elegans
Source: Gene Ontology annotations
Aspect: biological process
Evidence codes: IBA biological aspect of ancestor

Any process that activates or increases the frequency, rate or extent of receptor internalization.

Genes annotated directly (1):
- Y57G11C.22 (PRKCA-binding protein): involved in, IBA

Identifier: GO:0002092
Synonyms: up regulation of receptor internalization; up-regulation of receptor internalization; upregulation of receptor internalization
Parent terms: is a regulation of receptor internalization; is a positive regulation of receptor-mediated endocytosis
Regulates: positively regulates receptor internalization
